L4 adult molt defect
Caenorhabditis elegans, WormBase phenotype annotations

Animals exhibit defects in the process of shedding, part or all of its cuticle, during cuticle replacement that punctuates L4 to adult transition.

Identifier: WBPhenotype:0000758
Parent terms: is a molt defect

Genes whose perturbation gives this phenotype (3):
- apl-1 (Amyloid-beta-like protein): (RNAi) WBPaper00031506
- mab-9 (T-box protein 12): (allele) WB:WBVar00143856
- vha-12 (V-type proton ATPase subunit B 1): (allele) WBPaper00040818
